Organism: Homo sapiens
Source: Harmonizome dataset CTD Gene-Disease Associations
Set type: disease
Association: gene-disease associations by manual literature curation
Measurement: association by literature curation

Genes (415):
NR4A2, IFNA2, IL6, TNF, CYP3A4, CASP3, VEGFA, ABCB1, SLC22A2, IL1B, CAT, FAS, JUN, FOS, SLC22A7, BCL2, IL10, VCAM1, BAX, PTGS2, CYP2C9, CCL2, IL1A, ALB, TGFB1,
GADD45A, CALCA, IFNG, CASP9, SLC22A6, ALDH1A1, PARP1, CASP8, GSTP1, CDKN1A, IL4, SLC22A1, ABCC3, KCNH2, TIMP1, MPO, CASP7, DDIT3, PTGS1, ICAM1, GSTM1, UGT1A1, RELA, CLU, EGR1,
FASLG, NFKB1, BCL2L1, MAPK3, SPP1, POR, HMOX1, NR3C1, NOS2, INHBE, SOD2, ABCC2, SLC22A3, ATF3, SERPINE1, TGFB2, VIM, F3, MAPK1, CYP1A2, SOD1, TP53, TAGLN, TNFSF10, CXCL8,
CES2, MAPK8, CDK2, THBS1, NGF, TOP2A, CYP2C19, CTNNB1, S100A4, MCL1, NUPR1, CXCL2, HMGB2, CREM, C1QA, LCN2, MGMT, ID2, NOS3, CD44, MMP2, CDKN1B, PRLR, CXCL10, CTSL,
HSPA5, CCNB1, CP, ABCC4, SPARC, TYMP, AKT1, CD74, HSPD1, TGFBR2, ATP2A2, PLA2G4A, TFAP2A, STAT3, EPO, ADAMTS1, MYC, ABCC1, HSPA8, POMC, ASNS, CD36, CYP3A5, CFLAR, ANXA1,
CCNB2, CX3CL1, GFRA1, VDR, EIF4EBP1, TPI1, BUB3, SELE, SLC22A5, SGK1, MMP13, GHR, CXCR4, ENPP2, DEPP1, BTG1, BTG2, HSPA1A, PLIN2, CALB1, C3, CSK, NRP1, PPARG, TIMP2,
LMNA, UGT2B17, BID, GAMT, SLC22A4, CCAR1, CCNA2, CYCS, CASP12, APP, CYP2C8, IL12B, NOS1, MAPK14, KLF6, IGFBP5, LOX, VCAN, PDGFA, FAM107A, IL2, TAP1, INA, HSPA9, NR1I2,
CCND1, SLC12A1, GPX1, SELL, COL18A1, SLC12A3, TIMP3, STMN1, CD151, ANXA2, ANXA4, RAC1, GSK3B, SULT1A1, AGT, SCD, LEP, CD83, NPPB, GJA1, CAPN2, NPPA, XDH, COTL1, IGFBP4,
EGFR, GPNMB, BIN1, ST13, PPP1R1B, MMP9, PPIB, NPY, ERBB4, HADH, STK39, BAK1, GUSB, CDKN2C, PTP4A1, KRT7, ACO2, TAC1, HSPB1, SPON1, ERBB2, AKR1C2, CYP1B1, CTSB, CXCL5,
UGT1A3, HSF1, ATP1A1, RBM17, GOT2, DIABLO, RB1, ATM, SLC6A4, MANBA, KLF4, GSN, UCP2, TSC22D3, MMP3, CTSD, AKR1C3, ACKR3, RBM3, BTG3, PCNA, CITED2, LSS, GCLC, CYP1A1,
EPHX1, PRKCD, WIPI1, FN1, ABCB11, CSF2, MCAM, GSTA4, HMGB1, F2R, REN, FLT1, TNFSF9, SLC22A8, MT1A, BDNF, MT2A, TPM1, ABCB4, FDFT1, SIRT1, ABCA1, BIRC3, TNNI3, ERP29,
NR0B2, THY1, MACROH2A1, RFTN1, G6PC1, COL6A3, ATP7A, S100A11, BCAT1, TNFRSF1A, GSTT1, ATF5, PF4, PIP4K2A, PPARA, FSHB, FHL1, MMP16, SLC2A1, LAMC2, CXCL1, CDKN2A, ETS2, MMP1, CCN2,
KCNK2, KIF3A, S100A8, CA2, PLAT, APOA1, IL5, PON1, BAD, HSD11B2, APAF1, RBL2, NREP, BBC3, TLR4, BIRC5, ADRB1, CYBB, SLC22A11, CFD, TGFA, TRIM63, ERRFI1, CCNG1, FABP1,
NFKBIA, BCL2L11, BIRC2, RGS10, ACSL1, EPCAM, TUBB, CRH, NPTXR, ZAP70, STIP1, RRM2, XIAP, GCKR, NUDT4, SRPX, MGST1, NGFR, HERPUD1, EMP1, MAP3K1, ODC1, DUSP1, NTF3, MDM2,
KLF5, PTGER4, COL3A1, EDNRB, INSIG1, CHEK2, IL1RN, HSPA1B, COL1A1, MAOA, SLC20A1, LPL, CDH1, CD274, BSCL2, PTK2B, BHMT, GSTT2, GATA3, LHB, PDCD5, SLCO3A1, PCOLCE, CLDN1, GSTO1,
FGFR3, GRN, NFATC3, ALDH9A1, CCND2, SCNN1G, CCNE1, MARCKS, ACTA2, ARHGEF19, E2F1, SLIT1, MT-CO1, SCNN1A, IGFBP1, MAPT, MAPK9, HMGCS1, DCN, GAP43, GSTM3, EGF, GZMA, RUNX3, FSCN1,
CCL3, FST, HS2ST1, HIF1A, PRL, GSTA2, COL6A2, E2F3, SOX11, H6PD, CAV1, SERPINB2, ATP2B4, CDK7, MAP4K4

Gene list: Tinnitus
Tinnitus is an auditory perception that can be described as the experience of sound, in the ear or in the head, in the absence of external acoustic stimulation. (Human Phenotype Ontology, HP_0000360)
Link: http://ctdbase.org/detail.go?type=disease&acc=MESH:D014012
